# autosomal recessive nonsyndromic deafness 29

Organism: Danio rerio
Source: Alliance of Genome Resources disease annotations
Evidence codes: IEA electronic annotation

An autosomal recessive nonsyndromic deafness that is characterized by prelingual onset with severe to profound, stable hearing loss and has material basis in mutation in the CLDN14 gene on chromosome 21q22.

Associated genes (1):
- cldn2 (claudin 2): implicated via orthology, IEA based on CLDN14 (Hsa), Cldn14 (Mmu)

Identifier: DOID:0110487
Synonyms: autosomal recessive deafness 29; AUTOSOMAL RECESSIVE NONSYNDROMIC HEARING LOSS 29; CLDN14-RELATED CONDITION; DFNB29
Parent terms: is a autosomal recessive nonsyndromic deafness
